Organism: Mus musculus
Source: Gene Ontology annotations
Aspect: biological process
Evidence codes: IEA electronic annotation; IMP mutant phenotype; ISO sequence orthology; ISS sequence or structural similarity

Genes annotated directly (7):
- G6pc1 (glucose-6-phosphatase catalytic subunit 1): acts upstream of or within, IMP PMID:8640227
- Slc2a9 (solute carrier family 2 (facilitated glucose transporter), member 9): involved in, IEA; ISO
- Slc16a9 (solute carrier family 16 (monocarboxylic acid transporters), member 9): involved in, IEA; ISO
- Slc17a3 (solute carrier family 17 (sodium phosphate), member 3): involved in, ISS; ISO
- Hfe (homeostatic iron regulator): acts upstream of or within, IMP (occurs in intestine) PMID:32239172; IMP (occurs in serum) PMID:32239172
- Carmil1 (capping protein regulator and myosin 1 linker 1): involved in, ISS; IEA; ISO
- Slc17a1 (solute carrier family 17 (sodium phosphate), member 1): involved in, IEA; ISO

Genes annotated directly: involved in, ISO (4):
- Abcg2 (ATP binding cassette subfamily G member 2 (Junior blood group))
- Abcg3 (ATP binding cassette subfamily G member 3)
- Gckr (glucokinase regulatory protein)
- Slc22a12 (solute carrier family 22 (organic anion/cation transporter), member 12)

Further genes annotated to more specific terms (7):
Pnp, Prps1, Prps1l3, Spp1, Uox, Urad, Urah

GO term: urate metabolic process
The chemical reactions and pathways involving urate, the anion of uric acid, 2,6,8-trioxypurine, the end product of purine metabolism in certain mammals and the main excretory product in uricotelic animals.
Identifier: GO:0046415
Synonyms: urate metabolism
Parent terms: is a small molecule metabolic process; is a purine-containing compound metabolic process
Child terms with annotated genes: urate catabolic process (3); urate biosynthetic process (5)
